Factor: BRD7 (bromodomain containing 7)
Species: Homo sapiens
Database: ChIP-Atlas target genes
Method: ChIP-seq peaks within 1 kb of the transcription start site, averaged over public experiments; at most 1,000 genes are listed

Genes ranked by mean peak score (1000):
GBA1, SCRT2, IQSEC3, SNX16, SNAP25, MARCHF4, XYLB, BSN, CHGB, STX6, MTRNR2L2, S100A8, SCG2, CPLX2, XKR7, HTR5A, SMPD3, CCDC92B, CPNE4, PAXBP1, MTRNR2L8, TMEM170A, SPIRE2, CHRNB2, TAF7,
BARHL1, GDAP1, HES3, SRRM3, SYP, CRH, NPAS4, RBM19, CHRM4, BICDL1, RGS9, PTPRN, HPCA, PXYLP1, SLC39A3, CYB5R4, CACNG2, DNMT3A, STMN3, LRRC37A3, PHF14, ATP6V1B2, PGBD5, HNRNPH1, UNC80,
KCTD14, CD58, ASNS, ASPHD1, L1CAM, SVOP, AP3B2, LRIG2, DPY19L4, SH3GL3, SEZ6L2, DISP2, RBM17, FAIM, ARPC3, RUNDC3A, NBPF1, PKN3, YIF1A, ZNF462, VWC2L, MMP24, GAREM1, CYP19A1, POLR2J3,
TTL, PPIF, DAXX, ANKHD1-EIF4EBP3, ANKHD1, MAPK8IP2, LHFPL5, NPPB, ROBO3, CXCL3, PCSK1, TMEM181, KCNT1, KCNH6, VTA1, NMBR, NREP, KIFBP, STX16, MRPL44, CENPB, CDC25B, ZFAND4, HBQ1, RXFP3,
SEC24B, SIAH2, CEP126, OMA1, DAB1, PDXDC1, PLA2G4C, CABLES2, SGK3, NDUFS7, CELF6, CLVS1, RNF207, CRYBG1, NBN, ANKRD34C, ARID2, SCRT1, NRSN1, NMS, THOC3, TFAM, FDX1, DNMBP, CXCL2,
ARL6IP1, FBXO4, INO80D, MAP3K4, USP33, SYNJ1, MED23, RASGRP1, ATXN7L1, PDE5A, WDR17, SSBP1, MTMR6, ACVR1, OGDHL, KCNC1, SEZ6, RELT, RAB37, IL12A, SCAMP5, ABCB10, GADD45A, CA13, PPRC1,
POLR3B, EPC1, RASL11A, FRA10AC1, KATNBL1, SYT14, TLK2, IL18R1, SMARCD2, CUX1, TSEN15, RTN2, SLX9, COMMD2, TRIM21, PEX3, ADAT2, SLC39A13, DTX2, NAA50, ZNF343, TSEN54, CASKIN2, USP18, EIF2D,
CELSR3, TBC1D19, UIMC1, MTFR1, LSM8, SCAND1, NFE2L2, RAD54L2, TOR1AIP1, PRKAB1, LRRC37B, PDE4C, PPA2, DNAJC6, ANKAR, TMEM106C, CCDC71L, TOP3B, NDUFAF6, TICAM2, STX18, KDM3B, SYNDIG1L, TMEM242, QSOX2,
TRAM2, FHIP2A, CREBZF, RANGAP1, GNG4, ADAM15, STX7, NSG2, ZC3H7B, MED30, AGBL3, FBXO48, APLF, PTMS, NUDT4, RAPGEF2, METTL5, C17orf58, HMGA2, TMEM68, TGS1, PSMF1, AURKAIP1, VWA8, FAM3C,
MRPL42, LSM6, AMACR, ZBTB35, DESI2, CRYM, KCNH1, ZNF76, NSFL1C, ZNF341, OTUD3, ATL2, NOXA1, CABP1, HS1BP3, ZFYVE9, STRIP2, R3HCC1, HDDC2, SLC24A1, INTS14, GPR158, DCAF10, DNER, RNF149,
XKR9, LACTB2, UBE3C, REST, GPCPD1, PWWP2B, TATDN3, NSL1, ERAP1, CHD1L, BCAP29, DCP1A, SEMA3A, RAB39A, BCL9, TAP2, FAM227B, DTWD1, ZC3H6, SERP1, EIF2A, GTPBP10, FIP1L1, SMIM8, ZNF746,
MTF2, STAT1, TPST1, AAR2, CLDN1, SPATC1L, PARP9, DTX3L, RNF141, GLRA3, SLC35B4, PROS1, ACYP2, PPARD, OTULIN, SELENOT, NEK3, COPS7B, SEMA3D, CREG2, GTF2H2, GOLGA7B, RPS20, COQ2, COG6,
RPL37, SRF, TRABD2B, B4GALNT1, SYPL1, ITPR2, RUVBL1, EEFSEC, PRKAG2, H2BC4, PRCC, MAST1, TDRD7, INTS12, HSF2, GSTCD, DNAJC25-GNG10, DNAJC25, DMAP1, AGK, KCNIP3, PON2, UNC13A, MPHOSPH6, MICAL3,
LRRCC1, MARVELD1, NIPBL, EFR3A, ANKRD46, ZNF282, CC2D2B, TIGD1, OSER1, EIF4E2, DDX1, GTF2H2C, KCNB1, CPLANE1, NUF2, ROM1, EML3, CEP120, CCDC126, TERF1, IPO13, HRH3, SHROOM1, PSMD14, INTS8,
MATCAP2, GTF2H2C_2, BBS5, KCNK12, CYREN, ADAR, NUDT4B, CIB2, JRK, RMDN2, PLEKHM3, LYPLA1, LRCH3, DSTYK, TMEM71, FGF18, NME1-NME2, NME1, GPR6, ZNF326, GRIA2, ZNF670, TMEM41A, RWDD3, CDK5RAP1,
IFT56, TMEM144, TEFM, RSU1, UBXN2B, SLC60A2, TMED7-TICAM2, TMED7, AARS2, MARCHF7, REPS1, KCTD18, IMPA1, ZER1, MIOS, CAMTA1, PSMD3, C8orf76, HILPDA, ANXA5, NOTCH2NLC, CPSF1, SCG3, EFCAB13, TMEM62,
TCHP, FXN, RRM2B, GLRA1, SDCBP, GATAD1, CENPC, TSHR, NSMAF, CAPS2, BNIP1, NADK2, TMEM198, CHPF, USP2, MTHFD2L, TP53BP2, IMMP2L, RBMXL1, KYAT3, CREM, PHF20L1, KIF22, OSGIN2, TRAF6,
RAG1, COX18, TOMM20L, TSTD3P, VARS2, RCN2, NDFIP1, M6PR, KLRG1, GCFC2, ANKRD40, NRG2, ITGB3BP, EFCAB7, RBM28, C18orf21, USP30, YTHDF3, RBM45, PCNA, ELMOD2, NOTCH2NLA, C10orf88, RNF216, GLRX2,
ZAR1L, NIPAL2, BRCA2, SLC25A13, SMAD5, TPT1, TDRD3, GRAMD1C, GTF2A2, CAPZA2, KMT2C, CLSPN, RIMOC1, ARHGEF18, PRKCQ, TMEM229B, ATP9B, ZMPSTE24, RMND1, DCPH1, WWP1, POLR2M, CRLF3, SLC30A5, RPL10A,
ACSF3, WASF1, RBIS, MTRR, FASTKD3, USP25, PAIP1, ZBTB45, TTC14, RBBP5, TACO1, UPF3A, FAM171A2, ATL1, CHMP4B, SRD5A3, ARHGEF11, TXNL1, RAPGEF1, BSX, HNRNPD, AMZ2, XPC, NR3C1, LSM3,
POMGNT2, B4GALT7, EIF2AK2, DERA, GYG1, GRM1, GTF3C3, BMS1, ZBED11, TSPAN12, CLTB, TYSND1, SPIDR, STK3, GSTO1, MRPS28, R3HCC1L, PAQR4, RNF19A, METTL9, RDH14, MAP2K2, TPH2, SAR1B, FBXW4,
TMEM65, WDR11, RINT1, PKIG, DUS1L, OS9, OAS3, MRPS31, SPMIP4, DGAT1, RCOR3, CDR2L, BBS9, SLC44A1, MRPL21, IGHMBP2, ATR, PLBD2, GGACT, CCZ1, TMEM256, LOC389831, ASNSD1, ASDURF, UBE2J1,
SPATA1, GNG5, TMEM267, TMEM168, CEP15, ZNF398, LRRC8C, TMEM106B, KRCC1, QDPR, RUFY2, WAC, DCUN1D1, RMDN1, LYRM9, TARS3, LPGAT1, NCOA5, TMEM230, NFKBIZ, ZNF319, USB1, STK38L, ZNF212, TCAF2,
LSM11, FBXO38, AP3M2, BIRC2, SETD2, MRPL39, LIMS1, TOX, MMAA, BECN1, AHI1, NMI, MSH6, EDC4, APC, ZNF862, PAK2, TAF3, MYLIP, SPATA13, ZNF638, NPC1, KCNK3, PFKFB3, ETFDH,
C4orf46, LATS1, SPDYE14, SPDYE10, DGKH, METAP1, EXOC2, MKLN1, H4C11, RNF7, MKRN2, CDK8, SANBR, H4C12, FZD1, ARHGAP19, TERF2, NCOA4, TDP2, ACOT13, UBE2Q1, TCTA, RHOA, HEXD, RRP15,
PRKAB2, TMEM182, SLC67A2, ADCK5, AGL, THEM4, PCGF3, DDX60, CCDC88A, RAB4A, H6PD, ALDH3A1, PARK7, SLC25A40, DBF4, TANK, PDE4DIP, ZNF124, EEIG2, DYNC2I1, CNOT4, CCNT2, TNFRSF14, GUCY1A2, SF3A3,
KANSL1, TNFAIP8, PDE4D, MCMBP, ATG5, DNAJC11, ATXN7, RNF2, PDRG1, NDFIP2, LUC7L2, SLC25A32, DCAF13, UTP3, LACC1, CCDC122, RHEB, C17orf75, ZNF609, XPR1, PCGF5, DTWD2, COA6, BTRC, ACTR8,
TRDMT1, UBE2L5, TMEM222, SDHD, CD109, TBC1D31, SACK1D, C1orf53, USF3, TRIM65, IQGAP2, SOAT1, CASP2, SOCS5, SLTM, RBAK-RBAKDN, RBAK, MND1, TSLIG3B, ZNF558, JMJD1C, CASP7, ASF1B, GCLM, ZNF846,
MOB4, CYRIB, NAE1, CLTC, CCNC, TTC21B, SOD2, DAP, TP53RK, NUP54, ACTR3B, ELAC1, CEP135, ZCCHC7, SPSB2, KCNS2, CALB1, PIK3CA, KBTBD3, FANK1, AASDHPPT, SKIC3, ARSK, B4GALT4, RNF6,
NECTIN1, SLC25A15, PTPN4, RIPK2, EEF1AKMT2, CDC73, OARD1, NFYA, NEDD1, STX17, KLHL32, CLCC1, PLAGL1, PHF3, IFNAR1, ELF2, TBC1D24, JAK1, TOMM6, KHDC1, CLPB, PELI1, ZNF8, LYN, ARL5A,
STK4, SAAL1, ZNF391, TRIM9, OSTM1, NLRC5, KIAA0319, ZFAND1, OTUD7B, SRRM1, FRYL, CCAR1, CHMP7, CARM1, XPNPEP1, AP3S2, YTHDC2, TMX1, ZMYM3, TMX3, CCDC102B, SLC35A3, TMEM97, THEM6, ILKAP,
BZW1, TSGA10, TMEM64, C2orf15, TNKS2, ZCCHC4, USP12, SCYL2, DRG2, DEPDC4, NEDD4, MPC1, CCZ1B, PDIA4, FAM8A1, AHCYL2, KLHL20, ERCC6L2, TRIM24, CCDC186, ZNF12, SESN1, MYC, MYBL1, PABIR1,
GBP3, RBM7, RAPH1, C11orf71, ZNF786, GSN, CILK1, ZNF639, SLC71A1, GPR160, WDR36, KLHL8, NDRG1, ZFP64, TTLL4, USP4, SIMC1, PLS1, AGFG1, VIRMA, RICTOR, FBXW2, PIGC, METTL2A, ZNF706,
CCDC63, TTC33, NMNAT1, LZIC, LRP12, ZNF337, SLC17A5, POLA2, GDPD5, HERC3, NDUFAF4, PDIA6, NFILZ, MOV10, DDX18, ZNF782, PCBD2, SMNDC1, DENR, VPS4A, IFT74, FILIP1L, OXR1, KLHDC8B, ZNG1E,
MTRF1, TAB1, NCOA7, GCA, CPT2, TMEM117, RPL6, PXT1, NUAK1, NFX1, KCTD20, AQR, GATM, ANKMY2, RRBP1, DRAM1, DNM1L, BZW2, MTMR12, TMBIM4, HTR1D, CRYBG3, CEP63, ANAPC13, MRPL53,
TAOK3, ST7, PCBP2, KDM1A, GBE1, CSNK1G3, COMMD7, XXYLT1, CEBPG, B3GLCT, NIBAN1, FOXN3, TIGAR, RUFY3, DOCK7, ACAD9, FLT3LG, WDR70, RPIA, ZMYND11, WASHC5, NSMCE2, RNF213, MAP3K20, RPRD1A,
TRAM1, ESYT2, PSMA1, ANKRD36C, SLC25A28, PRDX1, MRPL3, RNF14, AVEN, USP3, NFKBIA, SGO2, KLHL27, ANXA4, PREP, PIGO, RAB14, TADA1, MAPKAP1, SNX13, SUPT3H, SRSF11, SNX10, EIF2AK3, ZNF775,
KLHL7, CMTR2, RPAP2, GLMN, CIBAR1, ACSS2, ZNF185, QSER1, ZMYND15, TFRC, TAOK1, SRI, RWDD1, NT5DC1, CXCL16, PRKACB, DSCC1, CIZ1, CALB2, SNX30, ZNF783, PUM2, EXT1, EIF2S2, CAPRIN2,
PABPC4, CAPN7, REXO4, PEX2, DMTF1, CRYZL2P-SEC16B, SLC35E2B, GEM, FER, VPS13B, CBR4, TM9SF3, IDE, HECTD1, CTNNB1, MRPL1, KIAA1549, H4C15, H4C14, CCBE1, TRAK2, STRADB, NPHP3, NOTCH2, CFAP418,
ZC3H12C, PEX7, TBC1D13, DTD1, ZBTB20, DYNC2H1, UBXN4, TBCA, PCTP, DNAJC1, DIP2B, ALG13, CBLL1, SEC14L1, TPK1, YWHAB, DYNLT2, TAB2, SSNA1, SLC41A3, NRF1, ERMARD, ANAPC2, ZMAT3, UBE2N
